GO term: histone H4K16 deacetylase activity, NAD-dependent
Species: Candida dubliniensis CD36
Database: Gene Ontology annotations
Description: Catalysis of the reaction: histone H4 N6-acetyl-L-lysine (position 16) + NAD+ + H2O = histone H4 L-lysine (position 16) + 2''-O-acetyl-ADP-D-ribose + nicotinamide. This reaction transfers an acetyl group attached to a lysine residue in H4K16 to NAD, producing nicotinamide.
Identifier: GO:0046970
Synonyms: NAD-dependent histone deacetylase activity (H4-K16 specific); NAD-dependent histone H4-K16 deacetylase activity; NAD-dependent histone H4K16 deacetylase activity
Parent terms: is a histone deacetylase activity, NAD-dependent; is a histone H4K deacetylase activity
Aspect: molecular function
Evidence codes: IEA electronic annotation

Genes annotated directly (1):
- HST1 (histone deacetylase): enables, IEA
